lacto-series glycosphingolipids biosynthesis
Homo sapiens, Biocyc, Enrichment Map gene sets

Identifier: PWY-7839

Genes (8):
B3GALT1, B3GALT5, B3GNT5, B4GALT6, FUT2, ST3GAL5, ST6GAL1, UGCG
